Organism: Rattus norvegicus
Source: Gene Ontology annotations
Aspect: cellular component
Evidence codes: IBA biological aspect of ancestor; IEA electronic annotation; ISO sequence orthology; ISS sequence or structural similarity

Genes annotated directly (14):
- Cdc27 (cell division cycle 27): part of, ISS; IBA; ISO
- Anapc2 (anaphase promoting complex subunit 2): part of, IBA; IEA; ISO
- Anapc5: part of, IEA; ISS; IBA; ISO
- Cdc20 (cell division cycle 20): colocalizes with, ISS; IEA | part of, IBA; ISO
- Ube2s (ubiquitin-conjugating enzyme E2S): part of, ISS; IEA; ISO
- Fzr1 (fizzy and cell division cycle 20 related 1): part of, IBA
- Anapc13 (anaphase promoting complex subunit 13): part of, IEA; IBA; ISO
- Anapc15 (anaphase promoting complex subunit 15): part of, IEA; ISS; IBA; ISO
- Mad2l2 (mitotic arrest deficient 2 like 2): colocalizes with, ISS | part of, ISO
- Cdc16 (cell division cycle 16): part of, ISO
- Anapc7 (anaphase promoting complex subunit 7): part of, IBA; IEA; ISO
- Cdc26 (cell division cycle 26): part of, IEA; ISS; IBA; ISO
- Npb (neuropeptide B): part of, IEA
- Anapc4 (anaphase promoting complex subunit 4): part of, IEA; IBA; ISO

Genes annotated directly: part of, IEA; ISO (6):
Anapc1, Anapc10, Anapc11, Anapc16, Cdc23, Ube2c

GO term: anaphase-promoting complex
A ubiquitin ligase complex that degrades mitotic cyclins and anaphase inhibitory protein, thereby triggering sister chromatid separation and exit from mitosis. Substrate recognition by APC occurs through degradation signals, the most common of which is termed the Dbox degradation motif, originally discovered in cyclin B.
Identifier: GO:0005680
Synonyms: anaphase promoting complex; cyclosome
Parent terms: is a nuclear ubiquitin ligase complex; is a cullin-RING ubiquitin ligase complex
